# nucleoside metabolic process

Organism: Mus musculus
Source: Gene Ontology annotations
Aspect: biological process
Evidence codes: IDA direct assay; IEA electronic annotation

The chemical reactions and pathways involving a nucleoside, a nucleobase linked to either beta-D-ribofuranose (a ribonucleoside) or 2-deoxy-beta-D-ribofuranose, (a deoxyribonucleoside), e.g. adenosine, guanosine, inosine, cytidine, uridine and deoxyadenosine, deoxyguanosine, deoxycytidine and thymidine (= deoxythymidine).

Genes annotated directly (1):
- Nt5c1b (5'-nucleotidase, cytosolic IB): acts upstream of or within, IDA PMID:11690631

Genes annotated directly: involved in, IEA (6):
- Pnp2 (purine-nucleoside phosphorylase 2)
- Pnp (purine-nucleoside phosphorylase)
- Upp1 (uridine phosphorylase 1)
- Mtap (methylthioadenosine phosphorylase)
- Dnph1 (2'-deoxynucleoside 5'-phosphate N-hydrolase 1)
- Upp2 (uridine phosphorylase 2)

Further genes annotated to more specific terms (50):
- Acp3 (acid phosphatase 3)
- Ada (adenosine deaminase)
- Adi1 (acireductone dioxygenase 1)
- Adk (adenosine kinase)
- Adss1 (adenylosuccinate synthase 1)
- Ahcy (S-adenosylhomocysteine hydrolase)
- Ahcyl1 (S-adenosylhomocysteine hydrolase-like 1)
- Ahcyl2 (S-adenosylhomocysteine hydrolase-like 2)
- Ak1 (adenylate kinase 1)
- Apip (APAF1 interacting protein)
- Aprt (adenine phosphoribosyl transferase)
- Bloc1s6 (biogenesis of lysosomal organelles complex-1, subunit 6, pallidin)
- Cad (carbamoyl-phosphate synthetase 2, aspartate transcarbamylase, and dihydroorotase)
- Cda (cytidine deaminase)
- Cdk1 (cyclin dependent kinase 1)
- Dck (deoxycytidine kinase)
- Dctd (dCMP deaminase)
- Dera (deoxyribose-phosphate aldolase)
- Dguok (deoxyguanosine kinase)
- Dpyd (dihydropyrimidine dehydrogenase)
- Dtymk (deoxythymidylate kinase)
- Enoph1 (enolase-phosphatase 1)
- Enpp4 (ectonucleotide pyrophosphatase/phosphodiesterase 4)
- Fzr1 (fizzy and cell division cycle 20 related 1)
- Gda (guanine deaminase)
- Gnmt (glycine N-methyltransferase)
- Hprt1 (hypoxanthine phosphoribosyltransferase 1)
- Icmt (isoprenylcysteine carboxyl methyltransferase)
- Macrod1 (mono-ADP ribosylhydrolase 1)
- Macrod2 (mono-ADP ribosylhydrolase 2)
- Mapda (N6-Methyl-AMP deaminase)
- Mri1 (methylthioribose-1-phosphate isomerase 1)
- Mtrr (5-methyltetrahydrofolate-homocysteine methyltransferase reductase)
- Nt5c1a (5'-nucleotidase, cytosolic IA)
- Nt5c2 (5'-nucleotidase, cytosolic II)
- Nt5c3 (5'-nucleotidase, cytosolic III)
- Nt5e (5' nucleotidase, ecto)
- Nudt1 (nudix hydrolase 1)
- Oard1 (O-acyl-ADP-ribose deacylase 1)
- Pgm2 (phosphoglucomutase 2)
- Ptgdr (prostaglandin D receptor)
- Qng1 (Q-nucleotide N-glycosylase 1)
- Tk1 (thymidine kinase 1)
- Tk2 (thymidine kinase 2, mitochondrial)
- Tymp (thymidine phosphorylase)
- Uox (urate oxidase)
- Upb1 (ureidopropionase, beta)
- Urad (ureidoimidazoline (2-oxo-4-hydroxy-4-carboxy-5) decarboxylase)
- Urah (urate (5-hydroxyiso-) hydrolase)
- Xdh (xanthine dehydrogenase)

Identifier: GO:0009116
Synonyms: nucleoside metabolism
Parent terms: is a nucleobase-containing small molecule metabolic process; is a carbohydrate derivative metabolic process
Child terms with annotated genes: pyrimidine nucleoside metabolic process (13); ribonucleoside metabolic process (36); 2'-deoxyribonucleoside metabolic process (16); nucleoside biosynthetic process (18); nucleoside catabolic process (17); purine nucleoside metabolic process (40); pyridine nucleoside metabolic process (2)
